Set: abnormal heart left ventricle size
Species: Mus musculus (genes given as human orthologs)
Database: Harmonizome dataset MPO Gene-Phenotype Associations
Description: anomaly of the average size of the left ventricle compared to the average for a particular population (Mammalian Phenotype Ontology, MP_0010578)
Link: http://www.informatics.jax.org/searches/Phat.cgi?id=MP:0010578
Set type: phenotype
Association: gene-phenotype associations from phenotyping studies of knockout mice
Measurement: association by various assays depending on phenotype

Genes (85):
ABCA1, ADAM17, ADAMTS6, AGTR2, AP2B1, ATP2A2, BAZ1B, CASQ2, CAV1, CAV3, CHGA, CKM, CKMT2, CNOT3, COX7A1, CSRP3, DNAH11, DNAH5, EGFR, EPO, FKBP1B, FOXJ1, FOXM1, GAA, GATA5,
GBE1, GLA, HDAC9, HEY2, HMGA1, HRAS, HSPB8, IDUA, IER3, INS, IRX4, ITGB3, KLF15, LAMA4, LDB3, LEP, LEPR, LOX, LRP2, MAPK7, MB, MUS81, MYBPC3, MYH6, MYL2,
MYLK3, NCOR1, NDST1, NDUFS6, NEDD4L, NOS1, NOS3, NPPA, NTF3, PDLIM5, PFKM, PKD1, PLA2G4A, PLAT, PLAU, PNPLA2, PTPN11, RAF1, RNLS, ROBO1, RYR2, SLC8A1, SMTN, SOS1, TAL1,
TERC, THBS4, TIMP4, TLR2, TRIM63, TRPM2, TTN, VAV2, VAV3, VDR
